Transcription factor: KLF14 (KLF transcription factor 14)
Species: Homo sapiens
Database: ChEA3 tissue library, upper GI
Content: genes co-expressed with the factor in samples of this tissue

Co-expressed genes (300):
NECAP1P1, CTC-360J11.5, RP11-665E10.3, HSPA8P6, TENT5D, AC022153.1, EPO, RP11-515C16.1, C1orf185, OR11H7, RP11-386M24.5, PFN1P11, RP11-305B6.1, RP11-27I1.6, AC021876.4, COX6CP14, AC099535.4, CTC-479C5.11, BHLHA9, EEF1A1P32, RP11-139G7.1, RP11-757G14.3, RP1-196A12.1, VN1R76P, LAMTOR3P2,
MTND4LP9, RP11-403D15.1, HMGB1P27, TVP23CP2, TMEM202, EEF1A1P29, RP11-507D14.4, RP11-1167A19.6, FSCB, AC020550.7, RP11-488L18.3, MAG, AC007256.5, SFR1P1, AC006026.12, ISCA2P1, RP11-51F16.9, RP4-798A17.5, UCN, RP11-157J24.1, MAN1A2P1, CTC-575D19.1, RP11-248J23.7, TOB2P1, AC236040.1,
AC000041.10, RP11-109L13.5, PGBD3, RP11-622C24.1, EN1, KRT84, SETP7, RP11-288G3.4, NPBWR1, RARRES2P3, HNRNPA1P28, RP11-344N10.4, RP11-274B21.5, TPRKBP2, ACP4, AC008694.2, TMEM183AP1, HMGN2P8, KHSRPP1, POTEKP, KRT9, ZNF519P4, CYCSP40, AGGF1P1, YWHAZP2,
HOXC13, RP11-116B13.1, KCNH4, UBE2CP2, SLC7A8, KRT8P5, OXCT2, GEMIN8P4, TUBB8P1, AC008132.13, CTD-2313D3.1, RP5-966M1.7, RP11-565P22.6, RP11-381E24.1, RP13-685P2.8, GAPDHP67, ACTG1P11, ACTG1P2, HK2P1, RTL9, HNRNPA1P8, MTX1LP, ULBP3, AC005517.3, ITGB4,
ITGA6, HNRNPA1P59, BFSP2, RP11-108O10.8, AC208162.1, AC225828.1, AC254847.1, H2BP6, RP5-961K14.1, KRT82, VN1R20P, MYBL2, RP11-571M6.15, TUBB2BP1, HNRNPA3P12, RP5-878I13.2, OAS3, DEFB126, EGFR, CHCHD2P2, NEK2P4, RP11-137J7.3, NRBF2P5, SRP9P1, HNRNPA1P26,
RP11-458F8.1, HNRNPA3P13, YWHAG, PKM, OR7C2, VAX2, POTEF, COL17A1, HMGA1P8, RANP6, RP4-687K1.2, ATP1A1, TLX1, MYOF, CH17-262O2.1, AJUBA, GTF2IP4, GJA3, CCDC187, RP11-500M8.7, ADAR, SNX18P5, RP11-420B22.2, XRCC6, RPN2,
XRCC6P2, POLD2P1, PDIA3, FSCN1, DHX9, ALX4, VSTM5, ST13P13, C1QL4, SSTR5, GOLGA8K, FASN, GAPDHP38, AC096582.9, EIF4H, RP11-621H8.2, MMP13, GRIN2D, PTGES3P4, LRRC37A13P, FOXM1, RP11-989E6.13, TIGD3, SLC25A5P5, SCD,
PRSS23, SCRN1, KRT8P19, RP11-293I14.2, POM121, RPSAP76, RBMXP2, ACTBP1, GAPDHP69, SNRPFP1, HSP90AB1, UBE2SP1, PAGE4, PKDREJ, MSN, CGB5, RP11-423F24.3, PPIAP3, MKI67, RP4-730K3.3, ELF4, FAM53A, RP11-630I5.1, HNRNPK, PFN1,
NONO, KB-1582A10.1, XRCC6P5, MXRA5Y, CS, AC005077.7, CGB8, AL021546.6, HDGF, PPIAP9, ANXA2P1, CHD8, PXN, RP11-274B21.4, NOLC1, RPL9P29, RBMY2JP, PROZ, AGRN, ACTG1P1, ACTR2, SLC9A3P2, SUPT16H, UNC13D, SNRNP200,
ANLN, YBX1, RP11-405A12.1, HOXD12, SUMF2, ALG1L6P, LMNB1, GPR39, ACTG1P19, KLK6, RP11-598P20.3, MAP1LC3P, RARRES2P2, TPX2, PAX7, CAV1, PADI3, IQCJ-SCHIP1, CSE1L, CAPRIN1, TIMCCP1, RPL4P1, ARF3, HOXD11, AC139143.2,
NOTUM, BNC1, G6PD, AC116050.1, BNIP3P11, ACTG1P24, MYH9, HOXC10, RANGAP1, TPM3, HOXD13, AC002985.3, RP11-61N20.3, ADRA1B, RP11-565J7.1, RP11-236P24.1, PCNA, AVP, YWHAZP4, RP11-146E13.5, CCT6A, KRT8P32, CTB-60B18.15, HSPA8P5, RP11-301M17.2,
PSPHP1, CHCHD2P8, AP000349.1, AP000349.2, VCP, RP11-84C10.1, KLK9, UBQLN4P1, NCAPD2, YBX3P1, AC002429.4, KRT18P19, PRPS1P2, ARTN, ARHGAP42P2, ALPP, IRAK1, TSSK5P, CBX3P7, FAT1, CTD-2122P11.1, PTBP1, TP53TG5, MCM7, CDC25B
